Gene list: microtubule cytoskeleton organization (GO:0000226)
Species: Drosophila melanogaster
Database: FlyEnrichr library GO Biological Process GeneRIF Predicted zscore
Set type: genes predicted for the term from their co-expression with genes already linked to it

Genes (46):
- alpha-Spec (alpha Spectrin)
- ana1 (anastral spindle 1)
- Bruce (BIR repeat containing ubiquitin-conjugating enzyme)
- CadN (Cadherin-N)
- Cep135 (Centrosomal protein 135kDa)
- ci (cubitus interruptus)
- Dark (Death-associated APAF1-related killer)
- DCP2 (Decapping protein 2)
- Dg (Dystroglycan)
- drl (derailed)
- ec (echinus)
- ed (echinoid)
- Fas3 (Fasciclin 3)
- fj (four-jointed)
- fra (frazzled)
- ft (fat)
- fz2 (frizzled 2)
- hbs (hibris)
- hid (head involution defective)
- InR (Insulin-like receptor)
- jing (jing)
- klar (klarsicht)
- kto (kohtalo)
- kug (kugelei)
- kuz (kuzbanian)
- Magi (magi)
- mthl5 (methuselah-like 5)
- N (Notch)
- Nrg (Neuroglian)
- Nrx-IV (Neurexin IV)
- PDZ-GEF (PDZ domain-containing guanine nucleotide exchange factor)
- Psi (P-element somatic inhibitor)
- robo1 (roundabout 1)
- robo2 (roundabout 2)
- sd (scalloped)
- sli (slit)
- spen (split ends)
- Src42A (Src oncogene at 42A)
- stan (starry night)
- tara (taranis)
- Ten-m (Tenascin major)
- tio (tiptop)
- Tollo (tollo)
- unc-5 (unc-5)
- Wnt5 (Wnt oncogene analog 5)
- zip (zipper)
